Curated Gene Ontology annotations of one organism
Evidence codes: ISS sequence or structural similarity

cytoplasm (cellular component, GO:0005737)
- AHR1 (Aryl hydrocarbon receptor): located in, ISS

cytoskeleton (cellular component, GO:0005856)
- ACTB (Beta-actin): located in, ISS

dense body (cellular component, GO:0097433)
- ACTB: located in, ISS

focal adhesion (cellular component, GO:0005925)
- ACTB: located in, ISS

nucleus (cellular component, GO:0005634)
- AHR1: located in, ISS

photoreceptor outer segment (cellular component, GO:0001750)
- RH1 (Rhodopsin): located in, ISS (part of retina)

plasma membrane (cellular component, GO:0005886)
- ACTB: located in, ISS

light absorption (biological process, GO:0016037)
- RH1: involved in, ISS

protein homotrimerization (biological process, GO:0070207)
- RH1: involved in, ISS

response to xenobiotic stimulus (biological process, GO:0009410)
- AHR1: involved in, ISS

nuclear receptor activity (molecular function, GO:0004879)
- AHR1: enables, ISS

protein homodimerization activity (molecular function, GO:0042803)
- RH1: enables, ISS

Organism: Corvus macrorhynchos
